GO term: non-canonical NF-kappaB signal transduction
Species: Homo sapiens
Database: Gene Ontology annotations
Description: An intracellular signaling cassette characterized by the NIK-dependent processing and activation of NF-kappaB. Begins with activation of the NF-kappaB-inducing kinase (NIK), which in turn phosphorylates and activates IkappaB kinase alpha (IKKalpha). IKKalpha phosphorylates the NF-kappa B2 protein (p100) leading to p100 processing and release of an active NF-kappaB (p52). The non-canonical NF-kappaB signaling pathway is generally activated by ligands of the TNF receptor superfamily, including lymphotoxin beta (LTB), CD40, OX40, RANK, TWEAK and B cell-activating factor (BAFF).
Identifier: GO:0038061
Synonyms: NIK-IKK kinase cascade; NIK-IKK signaling pathway; NIK-IKK-alpha cascade; NIK/NF-kappaB cascade; NIK/NF-kappaB signal transduction; NIK/NF-kappaB signaling
Parent terms: is a intracellular signaling cassette
Child terms with annotated genes: activation of NF-kappaB-inducing kinase activity (14)
Aspect: biological process
Evidence codes: IBA biological aspect of ancestor; IDA direct assay; IEA electronic annotation; IMP mutant phenotype; ISS sequence or structural similarity; TAS traceable author statement

Genes annotated directly (20):
- AMFR (autocrine motility factor receptor): involved in, IDA PMID:15327770
- BCL10 (BCL10 immune signaling adaptor): involved in, IEA
- BIRC2 (baculoviral IAP repeat containing 2): involved in, TAS PMID:20651737; IEA
- BIRC3 (baculoviral IAP repeat containing 3): involved in, TAS PMID:20651737; IEA
- BTRC (beta-transducin repeat containing E3 ubiquitin protein ligase): involved in, IDA PMID:10066435
- CHUK (component of inhibitor of nuclear factor kappa B kinase complex): involved in, IDA (part of toll-like receptor 4 signaling pathway) PMID:26189595
- MAP3K14 (mitogen-activated protein kinase kinase kinase 14): involved in, IMP PMID:10094049; TAS; ISS; IEA
- MIR27A (microRNA 27a): involved in, ISS (occurs in smooth muscle cell of the pulmonary artery)
- MIR27B (microRNA 27b): involved in, ISS (occurs in smooth muscle cell of the pulmonary artery)
- NFKB1 (nuclear factor kappa B subunit 1): involved in, IDA PMID:8413223
- NFKB2 (nuclear factor kappa B subunit 2): involved in, IEA
- NFKBIA (NFKB inhibitor alpha): involved in, IDA PMID:1493333; IDA PMID:25038658
- REL (REL proto-oncogene, NF-kB subunit): involved in, IBA
- RELA (RELA proto-oncogene, NF-kB subunit): involved in, IDA PMID:12048232; IDA PMID:8413223; IBA
- RELB (RELB proto-oncogene, NF-kB subunit): involved in, IBA; IEA
- TAB1 (TGF-beta activated kinase 1 (MAP3K7) binding protein 1): involved in, IDA PMID:16260783
- TAB2 (TGF-beta activated kinase 1 (MAP3K7) binding protein 2): involved in, IDA PMID:33184450; IEA
- TAB3 (TGF-beta activated kinase 1 (MAP3K7) binding protein 3): involved in, IDA PMID:15327770; IEA
- TRAF2 (TNF receptor associated factor 2): involved in, IDA PMID:8565075
- TRAF6 (TNF receptor associated factor 6): involved in, IDA PMID:19675569

Further genes annotated to more specific terms (14):
- CARD10 (caspase recruitment domain family member 10)
- CARD14 (caspase recruitment domain family member 14)
- COPS8 (COP9 signalosome subunit 8)
- LTA (lymphotoxin alpha)
- LTB (lymphotoxin beta)
- LTBR (lymphotoxin beta receptor)
- TLR3 (toll like receptor 3)
- TLR6 (toll like receptor 6)
- TNFRSF10A (TNF receptor superfamily member 10a)
- TNFRSF10B (TNF receptor superfamily member 10b)
- TNFRSF1A (TNF receptor superfamily member 1A)
- TNFRSF1B (TNF receptor superfamily member 1B)
- TNFSF15 (TNF superfamily member 15)
- ZFP91 (ZFP91 zinc finger protein, atypical E3 ubiquitin ligase)
